fatty acid metabolic process
Drosophila melanogaster, Gene Ontology annotations

The chemical reactions and pathways involving fatty acids, aliphatic monocarboxylic acids liberated from naturally occurring fats and oils by hydrolysis.

Identifier: GO:0006631
Synonyms: fatty acid metabolism
Parent terms: is a lipid metabolic process; is a monocarboxylic acid metabolic process
Child terms with annotated genes: very long-chain fatty acid metabolic process (33); long-chain fatty acid metabolic process (30); fatty acid biosynthetic process (52); fatty acid catabolic process (53); lipoate metabolic process (2); fatty acid oxidation (40); unsaturated fatty acid metabolic process (12); short-chain fatty acid metabolic process (2); medium-chain fatty acid metabolic process (5); methyl-branched fatty acid metabolic process (1)
Aspect: biological process
Evidence codes: IBA biological aspect of ancestor; IDA direct assay; IEA electronic annotation; IMP mutant phenotype; ISS sequence or structural similarity; NAS non-traceable author statement

Genes annotated directly (11):
- Acsf2 (Acyl-CoA synthetase family member 2): involved in, ISS; IBA
- bgm (bubblegum): involved in, IMP PMID:26893370
- CG14130 (uncharacterized protein): involved in, ISS
- CG16935 (uncharacterized protein): involved in, ISS; IBA
- CG3902 (uncharacterized protein): involved in, ISS; IEA
- CG5265 (uncharacterized protein): involved in, ISS
- CG6984 (uncharacterized protein): involved in, ISS
- hll (heimdall): involved in, IMP PMID:26893370
- SCAP (SREBP cleavage activating protein): involved in, NAS PMID:11988566
- scu (scully): involved in, IDA PMID:12917011; IBA
- SREBP (Sterol regulatory element binding protein): involved in, NAS PMID:11988566

Genes annotated directly: involved in, IBA (8):
- Acbp4 (Acyl-CoA binding protein 4)
- Acbp5 (Acyl-CoA binding protein 5)
- CG8814 (uncharacterized protein)
- Acbp6 (Acyl-CoA binding protein 6)
- Acbp2 (Acyl-CoA binding protein 2)
- whd (withered)
- Acbp3 (Acyl-CoA binding protein 3)
- Acbp1 (Acyl-CoA binding protein 1)

Genes annotated directly: involved in, IEA (17):
AANATL2, Acadvl, ACOX1, Acox3, Acox57D-d, Acox57D-p, CG17544, CG3961, CG4586, Desat1, Desat2, Egm, Fad2, Had1, Had2, Kua, Mtpalpha

Complexes and other annotated entities (1):
- SREBP-SCAP transcription regulator complex: involved in, NAS PMID:11988566

Further genes annotated to more specific terms (107):
CG9747, CG7910, CG5112, Acsx1R, Acsf3, CG11601, CG17821, Sc2, CG8778, Pxt, CG4598, Elo68beta, inaE, CDase, Mfe2, wal, Acsx4, CG4592, CG5191, CG3625, CG9993, eloF, CG31141, sit, CG8630,
Su(P), Elo68alpha, Hacl, Pex3, CG5326, CG31523, Arc42, CG8834, FASN1, CG5568, CG7900, CG4594, beg, CG18609, ATPCL, CG18586, AdipoR, CG9459, Fatp2, Baldspot, FASN2, Fatp1, CG3603, Dci, CG9458,
ND-ACP, ScpX, CG17999, Akr1B, Lipt2, CG12170, Las, CG4563, Acat1, CG6178, CG31522, pdgy, CG9743, Fatp3, Mtpbeta, Acsl, CG9547, Echs1, CPT2, Acsx3, yip2, Etfb, Mcad, FASN3, CG4830,
Cyp6a8, bond, CRAT, Abcd3, Etf-QO, CG6149, CG14881, Elovl7, CG16904, Acsx1L, Hydr2, CROT, Hacd1, Hacd2, CG6660, Abcd1, CG4860, CG17597, CG3699, Pex10, CG8839, Pex16, Hydr1, CG8534, CG30008,
Amacr, CG9577, Acsx2, Lpin, CG15531, ACC, CG33110
